# Microglial cell, Brain, Pediatric ependymoma

Organism: Homo sapiens
Source: CellMarker 2.0
Tissue: Brain
Condition: Pediatric ependymoma

Marker genes (3):
- CD14 (CD14 molecule): experiment (PMID 32663469)
- CSF1R (colony stimulating factor 1 receptor): experiment (PMID 32663469)
- FCER1G (Fc epsilon receptor Ig): experiment (PMID 32663469)

Cell Ontology: CL:0000129
Papers: Single-Cell RNA-Seq Reveals Cellular Hierarchies and Impaired Developmental Trajectories in Pediatric Ependymoma. Cancer cell 2020 (PMID 32663469)
